# cell cortex of growing cell tip

Organism: Schizosaccharomyces pombe
Source: Gene Ontology annotations
Aspect: cellular component
Evidence codes: IDA direct assay

Any cell cortex that is part of a growing cell tip.

Genes annotated directly (19):
- bgs1 (primary septum and spore wall linear 1,3-beta-glucan synthase catalytic subunit Bgs1): is active in, IDA (existence overlaps cellular response to heat; existence overlaps monopolar cell growth) PMID:24146635
- bgs4 (cell wall and secondary septum 1,6 branched 1,3-beta-glucan synthase catalytic subunit Bgs4): is active in, IDA PMID:29930085
- cdc42 (Rho family GTPase Cdc42): is active in, IDA (existence overlaps mitotic interphase) PMID:18328707; IDA (existence overlaps cellular response to heat; existence overlaps monopolar cell growth) PMID:24146635
- dis2 (type 1 serine/threonine-protein phosphatase catalytic subunit Dis2): is active in, IDA PMID:17895368
- dma1 (mitotic spindle checkpoint ubiquitin ligase Dma1): is active in, IDA (existence overlaps mitotic interphase) PMID:36138017
- for3 (formin For3): is active in, IDA PMID:15809031
- gef1 (RhoGEF for Cdc42 (Gef1)): is active in, IDA (existence overlaps cellular response to heat; existence overlaps monopolar cell growth) PMID:24146635; IDA (existence overlaps mitotic G2 phase) PMID:24146635
- kin1 (MARK/PAR-1 kinase Kin1): is active in, IDA (existence overlaps mitotic G2 phase) PMID:19597328
- meu17 (glucan-alpha-1,4-glucosidase): is active in, IDA PMID:41203586
- mor2 (morphogenesis protein Mor2): is active in, IDA (existence overlaps mitotic interphase) PMID:12234926
- myo52 (myosin type V): is active in, IDA (existence overlaps mitotic interphase) PMID:11112691; IDA (existence overlaps cellular response to heat; existence overlaps monopolar cell growth) PMID:24146635
- rgf1 (RhoGEF family guanine nucleotide exchange factor Rgf1): is active in, IDA (existence overlaps mitotic interphase) PMID:16421249
- rho1 (Rho family GTPase Rho1): is active in, IDA PMID:9372443
- scd1 (RhoGEF Scd1): is active in, IDA (existence overlaps cellular response to heat; existence overlaps monopolar cell growth) PMID:24146635; IDA (existence overlaps mitotic G2 phase) PMID:24146635
- sec3 (exocyst complex subunit Sec3): is active in, IDA PMID:30726745
- sec6 (exocyst complex subunit Exo3): is active in, IDA (existence overlaps cellular response to heat; existence overlaps monopolar cell growth) PMID:24146635
- sec8 (exocyst complex subunit Exo4): is active in, IDA (existence overlaps mitotic interphase) PMID:29930085
- spa2 (GTPase-activating protein): is active in, IDA (existence overlaps mitotic interphase) PMID:25428987
- ssp1 (calcium/calmodulin-dependent (CaMKK) protein kinase Ssp1): is active in, IDA (existence overlaps cellular response to stress) PMID:10233158

Identifier: GO:1902716
Synonyms: cell cortex of growing cell end
Parent terms: is a cell cortex of cell tip; part of growing cell tip
